Organism: Homo sapiens
Source: Harmonizome dataset PFOCR Pathway Figure Associations 2024
Set type: pathway
Association: protein-pathway associations extracted from figures in published literature
Measurement: association by literature curation

Genes (10):
- CD28 (CD28 molecule)
- CD86 (CD86 molecule)
- CYP24A1 (cytochrome P450 family 24 subfamily A member 1)
- CYP27A1 (cytochrome P450 family 27 subfamily A member 1)
- CYP2R1 (cytochrome P450 family 2 subfamily R member 1)
- GC (GC vitamin D binding protein)
- IL10 (interleukin 10)
- IL33R (interleukin 33 receptor)
- VDR (vitamin D receptor)
- VIT (vitrin)

Set: PMC2779188__F1
Genes involved in the vitamin D pathway (Pathway Figure Optical Character Recognition, )
Study: PMC2779188
Link: https://pfocr.wikipathways.org/figures/PMC2779188__F1.html
